microRNA set: SNORD109A
Species: Homo sapiens
Database: miEAA, NPInter precursor

microRNAs (1):
- hsa-mir-203a
